Trichohepatoenteric syndrome
Homo sapiens, Orphanet rare diseases and associated genes

A rare gastroenterologic disease manifesting as intractable diarrhea in the first month of life with failure to thrive and associated with facial dysmorphism, hair abnormalities, and, in some cases, immune disorders and intrauterine growth restriction.

Identifier: ORPHA:84064
Parent terms: is a Intractable diarrhea of infancy; is a Rare congenital/chronic/intractable diarrhea with inflammatory bowel disease; is a Genetic parenchymatous liver disease; is a Genetic intractable diarrhea of infancy; is a Type 1 interferonopathy; is a Rare parenchymal liver disease; is a Type 1 interferonopathy of childhood

Associated genes (2):
- SKIC2 (SKI2 subunit of superkiller complex): disease-causing germline mutation(s), PMID:22444670 PMID:23302111
- SKIC3 (SKI3 subunit of superkiller complex): disease-causing germline mutation(s), PMID:23302111 PMID:20176027
